Organism: Mus musculus
Source: Enrichr library Allen Brain Atlas
Set type: genes expressed above or below the brain average in a brain structure
Resource: http://www.brain-map.org/

Up-regulated or higher (301):
A1bg, Aamp, Adamts18, Aldh1b1, Ankrd1, Hap1, Apobec4, Ar, Arhgap27, Arl6, Arvcf, Ascl1, Atxn1, Baiap3, Bbox1, Bicdl2, Blcap, Brd1, C12ORF10, C14ORF166, C17ORF58, C19ORF52, C1qc, C20ORF194, C22ORF23,
C2ORF44, C5ORF42, Cacna2d2, Cadm1, Calcr, Capza1, Cartpt, Cbx5, Cd200, Cd300lg, Cdc27, Cdc7, Cdk5rap1, Cdk5rap3, Cdkn2c, Ceacam20, Cebpe, Cib2, Cirbp, Cldn14, Cmas, Cnot10, Col2a1, Col6a2, Colec11,
Cop1, Copg2, Coq7, Coq8b, Cpsf4, Crh, Cybb, Cyp17a1, Daam1, Dbr1, Dct, Ddx55, Dgkk, Dlk1, Dock6, Donson, Dync2h1, Dync2li1, Ebf4, Ecel1, Efna5, Elmo1, Eno4, Epm2aip1, Erbb4,
Erp29, Esr1, Faim2, Fam53a, Fbxo10, Fbxo21, Fbxo3, Frmpd2, Fxyd6, Gabrg1, Gabrq, Gad1, Gad2, Gal, Galr1, Gap43, Gfra1, Gjd4, Gnai2, Gnat3, Golga5, Gpc3, Gpr101, Gpr22, Grb10,
Grem1, Grid1, Grik1, Gtf2h2, Ngb, Helz, Hmgb4, Hoxa10, Hoxb8, Hsd11b1, Hsf4, Hspa2, Hspe1, Idh2, Igf2bp1, Il36a, Itih3, Itprip, Kdm5a, KIAA0930, KIAA1024L, Klhdc10, Klhl21, Klhl29, Kprp,
Lhx6, Lipc, Lmln, Lmod3, LOC102288414, LOC728392, Lrrc10, Maged1, Magel2, Magohb, Mapt, Mbd3l1, Mef2a, Mesd, Mest, Mettl1, Mknk1, Mttp, Myo1a, Nasp, Ndn, Ndufa12, Nemp2, Nenf, Neo1,
Nlrc5, Nme3, Nnat, Noc2l, Nol3, Npy2r, Nr4a2, Nrg4, Nrsn2, Nt5c1b, Nts, Oit3, Or51a7, Or51s1, Oxt, P2ry2, P3h3, Pak1ip1, Palm3, Parp8, Pbx1, Pcdh11x, Pcdh17, Pcdh8, Pcdhgc3,
Pde11a, Pdia6, Peg10, Pex3, Pex7, Pgr, Phc3, Phf13, Phospho2, Pla2g3, Pla2g4f, Plp2, Pnma2, Pnoc, Podxl2, Ppp1r10, Prf1, Prlr, Prpf38b, Prss37, Ptafr, Ptch1, Rbm34, Rbm6, Rfc5,
Rfesd, Rgs1, Rgs10, Rhbdd2, Ring1, Ripk3, Rit2, Rnase6, Rpf2, Rps12, Rps15, Rps21, Rps27a, Rps7, Rtl3, Rtl5, Rxfp3, S100pbp, S1pr3, Scnm1, Sec61a2, Sema3c, Sgo2a, Sh3gl3, Shmt1,
Sigirr, Six3, Sla2, Slc17a8, Slc32a1, Slc35e3, Slc40a1, Slc5a8, Slc6a1, Smc6, Socs3, Spcs2, Ssbp4, Ssh1, Stard3nl, STRA13, Sytl5, Tac2, Tbc1d10c, Tbk1, Tbxa2r, Tcea1, Tcerg1l, Tex22, Tfap2e,
Tfcp2, Thsd1, Tial1, Tifa, Tlr8, Tlr9, Tm4sf20, Tmem106c, Tmem183a, Tmem215, Tmem35a, Tmem86a, Tmprss3, Tmx4, TNFRSF10A, Top3a, Tox4, Tpo, Trex1, Trhr, Trim55, Trim66, Trp73, Tsn, Tspan15,
Tubgcp2, Txndc2, Txndc5, Tyrp1, Ube2c, Usp11, Usp29, Vat1l, Vps28, Wfdc9, Wnt16, Wsb1, Xpc, Xpo1, Xrra1, Zbtb20, Zbtb5, Zbtb7b, Zcchc12, Zdbf2, Zfhx3, Zfp92, ZNF446, ZNF483, ZNF780A,
ZNF839

Down-regulated or lower (300):
Abcd2 Abhd16b Abhd6 Acacb Acot8 Acsm4 Actl6a Adam18 Adam2 Adat2 Adora1 Adprhl1 Agxt2 Ambn Amdhd1 Ang Anks1 Apoh Arap1 Arhgap15 Arhgap9 Asf1b Asgr1 Atp6v0a1 B3galt4
B3gat2 Bcdin3d Btbd2 C16ORF59 C16ORF93 C17ORF64 C19ORF18 C19ORF40 C1ORF100 C1ORF189 C1ORF56 C2ORF76 C3 C4ORF50 C8b C9ORF43 Cacna1s Camp Camsap1 Ccdc13 Cd3d Cd84 Cdk5rap2 Cdon Cfap100
Ciita Ckmt2 Cldn18 Cldn22 Cldn23 Clpb Cox10 Cox17 Crisp1 Csgalnact2 Csta1 Cwf19l2 Cyb5rl Cybrd1 Dck Dclk1 Dnai1 Dock3 Dpep1 Duox1 Duoxa2 Dusp12 Dynlt5 Elp4 Eml4
Eno1 Ephx3 Erbb2 Fbln5 Fbln7 Fbxo48 Foxh1 Fpr2 Fzd9 Galk2 Gemin6 Gins4 Gk5 Glrx5 Gml Gnb5 Gpatch2 Gpr135 Gpr4 Gramd2a Gtpbp3 Guca2b Gzmk Hapln2 Haus3
Hectd3 Hemk1 HIST2H3A Hoxd12 Hsd17b14 Hsh2d Htra4 Idi1 Ifnb1 Il2ra Il5ra Ipp Iqcg Iqub Irag2 Jmjd4 KIAA0825 Kif13b Kif1c Kif6 Klhdc7a Krt25 Krt71 Krt73 Larp6
Ldlrad3 Lgals3 Lipk Loxl1 Lrguk Lrrc34 Lrriq3 Lta Luzp2 Mak16 Man2a1 Marveld3 Matn3 Mbd1 Mcm9 Med20 Med22 Mefv Mepe Mia2 Mknk2 Mos Morn5 Mrpl11 Mtnr1b
Ncf1 Nfic Nfkbib Ninl Nlrp2 Nol10 Nop10 Notum Nox1 Npm3 Nudt22 Nufip2 Nup155 OR3A3 Or4d6 Or8d4 Osm Ostn Otop2 P4ha3 Pafah2 Papln Parp10 Pcdha2 Pcdhb11
Pcdhb16 Pcdhgb1 Pde6c Pdia5 Pdzrn3 Phlda2 Pin1 Pklr Pkn3 Plek2 Pno1 Pofut1 Rpa2 Popdc1 Pou1f1 Pou2f1 Pparg Ppat Ppp3cc Prdx4 Prkaa2 Prss38 Prss46 Psca Psd4
Ptgis Rab11a Rab38 Rapgef6 Rara Rbfa Rbm4b Reep4 REG1B Rgs3 Rgs6 Rgsl1 Ripor3 Rnase12 Rnf213 Rpf1 Rptn Rtel1 Rtn4rl2 Rwdd4a Satl1 Scel Scfd1 Scrt2 Septin5
Sh2d4a Sh3bgrl2 Sh3tc1 Shroom4 Siah2 Siah3 Slamf9 Slc17a3 Slc22a16 Slc35e4 Slc37a2 Slc38a12 Slc4a5 Slco4a1 Slurp1 Smpdl3b Smyd4 Spa17 Spata4 Spice1 Spmip8 Spry1 Srsf11 Sstr3 St6galnac3
Stap2 Stard10 Ston2 Syap1 Taar2 Taf1b Tbc1d8b Tbl1xr1 Tcf23 Tdrd9 Tespa1 Tgif1 Thg1l Tktl2 Tm7sf2 Tm9sf1 Tmed6 Tmprss5 Tnfaip8 Trappc6a Tsc22d4 Tsen2 Tspan12 Ttc23l Tubb1
Txlna Ubac1 Ubqln3 Ubxn8 Umod Upp1 Usp18 Vps18 Vwa5b1 Wdr25 Wdr44 Wdr64 Yeats4 Ythdf1 Zbbx Zbtb42 Zc3h8 Zfp638 Zfp672 Zfp69 Zfp800 Zkscan3 ZNF558 ZNF567 ZNF780B

Set: Parastrial nucleus
